Gene set: CALML3
Species: Homo sapiens
Database: Enrichr library huMAP
Set type: proteins that physically interact with the named protein or belong to its complex
Resource: http://proteincomplexes.org/

Genes (42):
ABLIM1, ACTG1, ACTRT1, AFAP1, ARHGAP21, ARPC4, BASP1, CALM1, COBL, CORO1C, CPM, DBN1, DENND2B, FLII, INF2, IQGAP1, ITPRID2, LIMA1, LUZP1, MISP, MYO19, MYO1B, MYO1C, MYO1E, MYO5A,
MYO5B, MYO5C, NEXN, PALM2AKAP2, PLEC, PLEKHG3, PPP1R12A, PPP1R9B, RAI14, SIPA1, SORBS2, SPECC1, SPTBN1, SVIL, SYNPO, TMOD1, ZBTB20
